cellular response to epinephrine stimulus
Bos taurus, Gene Ontology annotations

Any process that results in a change in state or activity of a cell (in terms of movement, secretion, enzyme production, gene expression, etc.) as a result of an epinephrine stimulus. Epinephrine is a catecholamine that has the formula C9H13NO3; it is secreted by the adrenal medulla to act as a hormone, and released by certain neurons to act as a neurotransmitter active in the central nervous system.

Identifier: GO:0071872
Synonyms: cellular response to adrenaline stimulus
Parent terms: is a cellular response to chemical stimulus; is a response to epinephrine
Aspect: biological process
Evidence codes: IEA electronic annotation

Genes annotated directly: involved in, IEA (5):
- ATP2B4 (ATPase plasma membrane Ca2+ transporting 4)
- KCNQ1 (potassium voltage-gated channel subfamily Q member 1)
- RYR2 (ryanodine receptor 2)
- SIRT2 (sirtuin 2)
- SLC9A1 (solute carrier family 9 member A1)
